# GTF2IRD2B (GTF2I repeat domain containing 2B)

Organism: Homo sapiens
Source: ChEA3 tissue library, brain
Content: genes co-expressed with the factor in samples of this tissue

Co-expressed genes (300):
RP11-326L9.2, TANC1, AC006449.1, AC006449.2, AC006987.4, AKR1B1P6, PCDHGA4, RPL7P28, CTD-2195M15.1, LY96, CTC-235G5.2, TTC12, AC002310.10, USP36, AC009237.8, AGAP5, DDX3X, AC016700.4, TNFRSF10A, PCDHGA5, PPP1R3B, DDIT4L, CATSPERD, DEFB109A, GS1-124K5.10,
BUB1B, PRAMENP, ADTRP, USP47, NLN, TUBBP10, RP11-311B14.1, INTS10, PLAA, DPEP2, CPNE1, ANKLE1, ZNF506, TNRC6A, LOC102724560, ECT2L, ZNF331, SNRPCP3, EDC3, CXCR5, TRIM46, PORCN, EPPIN, FAM169BP, ZNF969P,
PROS1, LBH, CTD-2554C21.2, FER1L5, ABHD5, ACSM2A, CENPI, FAM194C, CCDC191, CTC-260E6.9, H2AZ2, RP11-79D8.2, ZC3H11D, ARHGAP15, ZSCAN30, ANKRD20A19P, MYOM3, IGIP, MTCO3P21, HTN1, RNF223, KLRD1, CFAP221, AKR1B15, GTF2IP7,
AC009022.1, CEP41, AGAP10P, KCNE4, HEXA, C4BPB, CTC-278L1.1, TIGD1, ZNF747, AP002962.1, OLA1P3, MAP1B, CLCN3P1, RDH16, PARP15, HELB, AC109829.2, XAF1, TMEM105, TMEM182, PTPN7, RPS16P9, NUDT12, ARID4A, CCDC122,
CAGE1, ZNF471, KAT6B, UGT1A1, AL137860.1, ZNF689, PLEKHG6, FPR2, MSL3B, EFCAB3, RASEF, AC066615.1, ACSM2B, ACOT11, CYSLTR1, NOXO1, KYNU, RP11-568K15.1, ZNF532, CFAP69, WDPCP, SNX29P2, RP11-749H20.3, RBM6, PCNPP1,
GPX2, RP11-526D8.11, FAM180B, ATP6V0D2, CLLU1, WHAMMP3, SHISAL2A, CA5B, GADL1, MYLK3, PCDHA4, C22orf23, CFLAR, AC016142.1, AC104981.1, AL133335.1, CSPG4P12, ODF2L, ANKRD10, RP11-597D13.7, C1orf56, SFT2D2, ZHX3, NXNL2, CCDC125,
ERVW-1, SPATA6L, SIM2, CCL28, TFRC, NPAP1, RP11-536C10.3, RP11-526A4.1, SHISA9, FSIP2, TMEM161BP1, DPYSL2, RP11-307A17.2, HEATR5A, AGGF1P8, TMEM212, CLN5, AC008810.1, AL135745.1, MX2, POGZ, ABC7-42418200C9.1, POLR2J3, SLC34A2, RP1-76C18.1,
DDX47, ASTN2, XRRA1, MATN3, REV3L, FAM241A, OAZ3, INSL6, BAZ2B, TNFRSF9, MED24, INTU, FBXO15, SLFN12L, KCNK6, APOL6, CATSPERB, FOXG1, ADH4, ATP10B, TPH2, PCMTD1, RP11-974F13.1, TET2, POTEC,
POU5F1B, SULT1B1, PHIP, RP11-10O17.1, SCAMP2, RP11-386I23.1, RIBC1, RP5-1000K24.2, HSD17B2, RP11-673C5.1, AGO3, ZNF292, CHD9, RP11-484L7.2, ACAP1, MORC4, HTR1D, RRAS2, TCAF2, IYD, TRIM22, PRRG4, TIMM23B, GAPDHP67, FRK,
ZNF549, BOLA2P2, LCLAT1, GNE, AGAP7P, WTIP, TCF4, GALR1, OPHN1, OPRD1, MPV17L, REL, MEFV, RPAP2, ANKRD44, HSPE1P3, XRCC1, RPS6KC1, B3GALT1, CCDC184, RP11-286N22.8, AP5S1, RP11-153M7.3, FAM110B, CREB5,
PUS7L, DRC3, ITK, FAM228B, ZNF774, ALPK1, CPN2, TRAPPC12, ZKSCAN1, TEX35, ZNF638, AICDA, GTF2IRD2, DELEC1, LSM12, NUP37, SLC2A5, XPC, G6PC1, ABCA9, AL365202.1, ATL3, CDC5L, CTCFL, PSMD5,
PABPC1P11, KMT2C, CYP3A5, NBPF10, ZNF562, LY9, ARMH1, DHDDS, SPN, GK5, MIR9-1HG, RBBP4P1, TCF23, LRP2BP, KRT15, TECRL, FANCD2P2, LRP6, SZT2, ST6GALNAC5, MPPED2, TMEM236, ANKRD22, AC007163.1, HCAR1
